# PMC2923430__F9

Organism: Homo sapiens
Source: Harmonizome dataset PFOCR Pathway Figure Associations 2023
Set type: pathway

Immune Response (Pathway Figure Optical Character Recognition, )

Genes (7):
- C2 (complement C2)
- C3 (complement C3)
- C5 (complement C5)
- C6 (complement C6)
- C7 (complement C7)
- C9 (complement C9)
- MASP1 (MBL associated serine protease 1)

Study: PMC2923430
Link: https://pfocr.wikipathways.org/figures/PMC2923430__F9.html
